# FARNESYL DIPHOSPHATE

Organism: Homo sapiens
Source: Probes & Drugs

Targets (5):
- LPAR5 (lysophosphatidic acid receptor 5): partial agonist; biochemical pActivity 6.19
- TRPV3 (transient receptor potential cation channel subfamily V member 3): activator; biochemical pActivity 6.89
- LPAR2 (lysophosphatidic acid receptor 2): agonist; biochemical pActivity 5.68
- LPAR4 (lysophosphatidic acid receptor 4): antagonist; biochemical pActivity 5.7
- LPAR3 (lysophosphatidic acid receptor 3): antagonist; biochemical pActivity 6.81
